# glutathione transmembrane transporter activity

Organism: Macaca mulatta
Source: Gene Ontology annotations
Aspect: molecular function
Evidence codes: IBA biological aspect of ancestor; IEA electronic annotation

Enables the transfer of glutathione, the tripeptide glutamylcysteinylglycine, from one side of a membrane to the other.

Genes annotated directly (1):
- ABCC1 (ATP binding cassette subfamily C member 1): enables, IBA

Genes annotated directly: enables, IEA (6):
ABCC4 ABCC5 GJA1 SLC13A3 SLC25A39 SLC25A40

Identifier: GO:0034634
Parent terms: is a tripeptide transmembrane transporter activity; is a modified amino acid transmembrane transporter activity; is a sulfur compound transmembrane transporter activity
